Organism: Homo sapiens
Source: Harmonizome dataset HMDB Metabolites of Enzymes
Set type: metabolite
Association: protein-metabolite associations by manual literature curation
Measurement: association by literature curation

Genes (34):
APOA1, APOA4, APOA5, APOB, APOC3, APOE, CD36, CEL, CES1, CETP, CPT1A, CPT1B, CPT2, DGAT1, DGAT2, LIPA, LIPC, LIPE, LIPF, LIPG, LPL, MGLL, MOGAT1, MOGAT2, MOGAT3,
MTTP, P4HB, PLB1, PNLIP, PNLIPRP1, PNLIPRP2, PNPLA3, PNPLA4, SLC27A1

Gene list: TG(18:1(11Z)/18:3(9Z,12Z,15Z)/20:5(5Z,8Z,11Z,14Z,17Z))
Link: http://www.hmdb.ca/metabolites/HMDB49572
